negative regulation of eosinophil degranulation (GO:0043310)
Homo sapiens, miEAA, GO Annotations indirect mature

microRNAs (10):
hsa-miR-335-5p, hsa-miR-618, hsa-miR-4539, hsa-miR-532-5p, hsa-miR-214-5p, hsa-miR-6811-3p, hsa-miR-744-3p, hsa-miR-6514-3p, hsa-miR-4633-5p, hsa-miR-4680-5p
